# inositol metabolic process

Organism: Mus musculus
Source: Gene Ontology annotations
Aspect: biological process
Evidence codes: IBA biological aspect of ancestor; IMP mutant phenotype; ISO sequence orthology; ISS sequence or structural similarity; TAS traceable author statement

The chemical reactions and pathways involving inositol, 1,2,3,4,5,6-cyclohexanehexol, a growth factor for animals and microorganisms.

Genes annotated directly (8):
- Impa2 (inositol monophosphatase 2): acts upstream of or within, TAS PMID:11418250 | involved in, IBA
- Ppip5k1 (diphosphoinositol pentakisphosphate kinase 1): involved in, ISS; ISO
- Ip6k1 (inositol hexaphosphate kinase 1): acts upstream of or within, ISO PMID:10574768
- Ppip5k2 (diphosphoinositol pentakisphosphate kinase 2): involved in, ISS
- Itpka (inositol 1,4,5-trisphosphate 3-kinase A): acts upstream of or within, IMP PMID:10454357
- Impa1 (inositol (myo)-1(or 4)-monophosphatase 1): acts upstream of or within, TAS PMID:11418250 | involved in, IBA
- Slc5a3 (solute carrier family 5 (inositol transporters), member 3): acts upstream of or within, IMP (occurs in brain) PMID:16644257; IMP (occurs in future brain) PMID:18675571; IMP (occurs in brain) PMID:18675571
- Mecp2 (methyl CpG binding protein 2): acts upstream of or within, IMP PMID:17237885

Further genes annotated to more specific terms (2):
- Isyna1 (myo-inositol 1-phosphate synthase A1)
- Miox (myo-inositol oxygenase)

Identifier: GO:0006020
Synonyms: inositol metabolism; vitamin Bh metabolic process; vitamin Bh metabolism
Parent terms: is a polyol metabolic process
Child terms with annotated genes: inositol biosynthetic process (3); inositol catabolic process (1)
